Organism: Homo sapiens
Source: Enrichr library BioPlanet 2019
Set type: genes taking part in a curated pathway
Resource: https://tripod.nih.gov/bioplanet/

Genes (108):
- RGS1 (regulator of G protein signaling 1)
- ITPR1 (inositol 1,4,5-trisphosphate receptor type 1)
- BRAF (B-Raf proto-oncogene, serine/threonine kinase)
- MAP2K6 (mitogen-activated protein kinase kinase 6)
- RGS13 (regulator of G protein signaling 13)
- KCNJ5 (potassium inwardly rectifying channel subfamily J member 5)
- RGS18 (regulator of G protein signaling 18)
- NRAS (NRAS proto-oncogene, GTPase)
- ADRA2C (adrenoceptor alpha 2C)
- SHC1 (SHC adaptor protein 1)
- MAPK14 (mitogen-activated protein kinase 14)
- KCNJ3 (potassium inwardly rectifying channel subfamily J member 3)
- RAP1A (RAP1A, member of RAS oncogene family)
- GRK7 (G protein-coupled receptor kinase 7)
- RGS12 (regulator of G protein signaling 12)
- RGS5 (regulator of G protein signaling 5)
- MAP2K3 (mitogen-activated protein kinase kinase 3)
- AKT2 (AKT serine/threonine kinase 2)
- MAPK13 (mitogen-activated protein kinase 13)
- MAPK15 (mitogen-activated protein kinase 15)
- RGS21 (regulator of G protein signaling 21)
- MAPK9 (mitogen-activated protein kinase 9)
- RAP1GAP (RAP1 GTPase activating protein)
- GRK5 (G protein-coupled receptor kinase 5)
- AKT3 (AKT serine/threonine kinase 3)
- PLCB2 (phospholipase C beta 2)
- PRKCD (protein kinase C delta)
- RAF1 (Raf-1 proto-oncogene, serine/threonine kinase)
- RGS16 (regulator of G protein signaling 16)
- RGS7 (regulator of G protein signaling 7)
- KRAS (KRas proto-oncogene, GTPase)
- EGFR (epidermal growth factor receptor)
- MAPK4 (mitogen-activated protein kinase 4)
- RGS4 (regulator of G protein signaling 4)
- MAPK7 (mitogen-activated protein kinase 7)
- MAP3K2 (mitogen-activated protein kinase kinase kinase 2)
- ADCY6 (adenylate cyclase 6)
- RGS11 (regulator of G protein signaling 11)
- SHC3 (SHC adaptor protein 3)
- PRKCB (protein kinase C beta)
- RGS8 (regulator of G protein signaling 8)
- ITPR2 (inositol 1,4,5-trisphosphate receptor type 2)
- ADCY9 (adenylate cyclase 9)
- PRKCI (protein kinase C iota)
- SOS2 (SOS Ras/Rho guanine nucleotide exchange factor 2)
- HRAS (HRas proto-oncogene, GTPase)
- RGS9 (regulator of G protein signaling 9)
- PRKCQ (protein kinase C theta)
- PIK3CB (phosphatidylinositol-4,5-bisphosphate 3-kinase catalytic subunit beta)
- MAPK1 (mitogen-activated protein kinase 1)
- PRKCE (protein kinase C epsilon)
- MAPK8 (mitogen-activated protein kinase 8)
- PRKCG (protein kinase C gamma)
- MAP2K5 (mitogen-activated protein kinase kinase 5)
- GRK4 (G protein-coupled receptor kinase 4)
- PRKCH (protein kinase C eta)
- RGS19 (regulator of G protein signaling 19)
- SHC2 (SHC adaptor protein 2)
- RGS20 (regulator of G protein signaling 20)
- MAPK6 (mitogen-activated protein kinase 6)
- ADCY3 (adenylate cyclase 3)
- AKT1 (AKT serine/threonine kinase 1)
- ADCY7 (adenylate cyclase 7)
- GNAI1 (G protein subunit alpha i1)
- MAPK3 (mitogen-activated protein kinase 3)
- KCNJ6 (potassium inwardly rectifying channel subfamily J member 6)
- MAP2K4 (mitogen-activated protein kinase kinase 4)
- RAP1B (RAP1B, member of RAS oncogene family)
- GRB2 (growth factor receptor bound protein 2)
- MAP2K2 (mitogen-activated protein kinase kinase 2)
- ADCY4 (adenylate cyclase 4)
- ADRA2A (adrenoceptor alpha 2A)
- RGS6 (regulator of G protein signaling 6)
- RGS22 (regulator of G protein signaling 22)
- FZD4 (frizzled class receptor 4)
- SHC4 (SHC adaptor protein 4)
- MAPK12 (mitogen-activated protein kinase 12)
- GRK1 (G protein-coupled receptor kinase 1)
- RGS3 (regulator of G protein signaling 3)
- DRD2 (dopamine receptor D2)
- MAP3K1 (mitogen-activated protein kinase kinase kinase 1)
- CHRM2 (cholinergic receptor muscarinic 2)
- MAP3K5 (mitogen-activated protein kinase kinase kinase 5)
- PRKCZ (protein kinase C zeta)
- RGS17 (regulator of G protein signaling 17)
- ITPR3 (inositol 1,4,5-trisphosphate receptor type 3)
- RGS2 (regulator of G protein signaling 2)
- MAP3K3 (mitogen-activated protein kinase kinase kinase 3)
- ADCY8 (adenylate cyclase 8)
- ADCY2 (adenylate cyclase 2)
- HBEGF (heparin binding EGF like growth factor)
- MAP2K1 (mitogen-activated protein kinase kinase 1)
- ADCY1 (adenylate cyclase 1)
- ADCY10 (adenylate cyclase 10)
- KCNJ9 (potassium inwardly rectifying channel subfamily J member 9)
- CACNA1B (calcium voltage-gated channel subunit alpha1 B)
- ADRA2B (adrenoceptor alpha 2B)
- MAP3K4 (mitogen-activated protein kinase kinase kinase 4)
- SOS1 (SOS Ras/Rac guanine nucleotide exchange factor 1)
- SRC (SRC proto-oncogene, non-receptor tyrosine kinase)
- GRK6 (G protein-coupled receptor kinase 6)
- MAPK10 (mitogen-activated protein kinase 10)
- RGS14 (regulator of G protein signaling 14)
- STAT3 (signal transducer and activator of transcription 3)
- MAPK11 (mitogen-activated protein kinase 11)
- PRKCA (protein kinase C alpha)
- RGS10 (regulator of G protein signaling 10)
- ADCY5 (adenylate cyclase 5)

Gene list: G alpha i pathway
